GO term: trans-synaptic signaling, modulating synaptic transmission
Species: Canis lupus familiaris
Database: Gene Ontology annotations
Description: Cell-cell signaling between presynapse and postsynapse, across the synaptic cleft, that modulates the synaptic transmission properties of the synapse.
Identifier: GO:0099550
Parent terms: is a modulation of chemical synaptic transmission; is a trans-synaptic signaling
Child terms with annotated genes: trans-synaptic signaling by BDNF, modulating synaptic transmission (2); trans-synaptic signaling by neuropeptide, modulating synaptic transmission (1); trans-synaptic signaling by lipid, modulating synaptic transmission (2); trans-synaptic signaling by soluble gas, modulating synaptic transmission (1); trans-synaptic signaling by trans-synaptic complex, modulating synaptic transmission (4)
Aspect: biological process
Evidence codes: IBA biological aspect of ancestor; IEA electronic annotation

Genes annotated directly (2):
- CBLN1 (cerebellin 1 precursor): involved in, IBA; IEA
- IGSF21 (immunoglobin superfamily member 21): involved in, IBA; IEA

Genes annotated directly: involved in, IBA (6):
C1QL2 C1QL3 C1QL4 C1QTNF3 CBLN2 CBLN3

Further genes annotated to more specific terms (8):
- CNR2 (cannabinoid receptor 2)
- EFNB3 (ephrin B3)
- GUCY1A1 (guanylate cyclase 1 soluble subunit alpha 1)
- NTRK2 (neurotrophic receptor tyrosine kinase 2)
- BDNF (brain derived neurotrophic factor)
- PLAT (plasminogen activator, tissue type)
- GRID1 (glutamate ionotropic receptor delta type subunit 1)
- F2R (coagulation factor II thrombin receptor)
